D-alanine catabolic process
Schizosaccharomyces pombe, Gene Ontology annotations

The chemical reactions and pathways resulting in the breakdown of D-alanine.

Identifier: GO:0055130
Synonyms: (2R)-2-aminopropanoic acid catabolic process
Parent terms: is a D-amino acid catabolic process
Aspect: biological process
Evidence codes: IDA direct assay; ISS sequence or structural similarity

Genes annotated directly (2):
- alr1 (alanine racemase Alr1): involved in, IDA PMID:11244061
- alr2 (alanine racemase Alr2): involved in, ISS
